# positive regulation of cell differentiation

Organism: Gallus gallus
Source: Gene Ontology annotations
Aspect: biological process
Further genes annotated only to more specific terms: 316
Evidence codes: IBA biological aspect of ancestor; IEA electronic annotation; IMP mutant phenotype; ISS sequence or structural similarity

Any process that activates or increases the frequency, rate or extent of cell differentiation.

Genes annotated directly (2):
- BMPR1B (bone morphogenetic protein receptor type 1B): involved in, IMP PMID:14523231
- NEUROD4 (neuronal differentiation 4): involved in, ISS

Genes annotated directly: involved in, IEA (17):
- A0A8V0YYW8
- AR (androgen receptor)
- BCL6 (BCL6 transcription repressor)
- BMP2 (bone morphogenetic protein 2)
- BMP7 (bone morphogenetic protein 7)
- BMPR2 (bone morphogenetic protein receptor type 2)
- DLX2 (distal-less homeobox 2)
- GDPD5 (glycerophosphodiester phosphodiesterase domain containing 5)
- HSP90AB1 (heat shock protein 90 alpha family class B member 1)
- ISL1 (ISL LIM homeobox 1)
- JAG1 (jagged canonical Notch ligand 1)
- KDM1A (lysine demethylase 1A)
- MTOR (mechanistic target of rapamycin)
- NEUROD1 (neuronal differentiation 1)
- SERPINF2 (serpin family F member 2)
- WNT3 (Wnt family member 3)
- WNT3A (Wnt family member 3A)

Genes annotated directly: involved in, IBA (6):
- WISP2 (WNT1 inducible signaling pathway protein 2)
- FGFR1 (fibroblast growth factor receptor 1)
- CTGFL (connective tissue growth factor-like)
- CCN3 (cellular communication network factor 3)
- WISP1 (WNT1 inducible signaling pathway protein 1)
- CYR61 (cysteine rich angiogenic inducer 61)

Identifier: GO:0045597
Synonyms: up regulation of cell differentiation; up-regulation of cell differentiation; upregulation of cell differentiation
Parent terms: is a regulation of cell differentiation; is a positive regulation of cellular process; is a positive regulation of developmental process
Regulates: positively regulates cell differentiation
Child terms with annotated genes: positive regulation of cell fate commitment (3); positive regulation of epithelial to mesenchymal transition (29); positive regulation of cell development (140); positive regulation of macrophage derived foam cell differentiation (6); positive regulation of epithelial cell differentiation (31); positive regulation of chondrocyte differentiation (11); positive regulation of fat cell differentiation (14); positive regulation of myeloid cell differentiation (45); positive regulation of myoblast differentiation (18); positive regulation of neuron differentiation (31); positive regulation of osteoblast differentiation (40); positive regulation of pigment cell differentiation (2); positive regulation of muscle cell differentiation (31); positive regulation of cardiac endothelial to mesenchymal transition (1); positive regulation of hematopoietic progenitor cell differentiation (3); positive regulation of cardiocyte differentiation (9); positive regulation of mesodermal cell differentiation (1); positive regulation of stem cell differentiation (10); positive regulation of skeletal muscle cell differentiation (4); positive regulation of vasculogenesis (6)
